# Adult Type Ovarian Granulosa Cell Tumor

Organism: Homo sapiens
Source: DisGeNET, all sources
Class: Neoplastic Process

Score 0.3 or more (2):
- FOXL2 (forkhead box L2)
- GNAI2 (G protein subunit alpha i2)

Score below 0.1, mostly text-mined (8):
CYP2B6, EGFR, ERBB2, FHL2, MTOR, GATA4, VCP, INTS13

UMLS: C1332218
